Organism: Homo sapiens
Source: ChEA3, Enrichr query co-occurrence library
Content: the 300 genes that most often appear with the factor in gene lists submitted for enrichment analysis

Co-occurring genes (298):
AURKB, TOP2A, TPX2, BIRC5, CCNA2, RRM2, MKI67, PRC1, CDC20, UBE2C, CDK1, CDCA8, KIF2C, KIF11, KIF20A, CEP55, CCNB1, NUSAP1, PLK1, PBK, CENPF, CCNB2, DLGAP5, KIF4A, CDCA3,
NCAPG, MELK, TTK, ASPM, HMMR, AURKA, NDC80, DTL, BUB1, MAD2L1, RACGAP1, CENPA, CDKN3, KIF23, TK1, BUB1B, MCM7, NCAPH, TACC3, ANLN, ASF1B, NEK2, SPAG5, CENPE, HJURP,
SHCBP1, MCM10, LMNB1, SPC25, TRIP13, GTSE1, CDC6, MYBL2, NUF2, CDC45, KIF18B, KIF15, CDCA5, KIF14, EXO1, DEPDC1, CDCA2, CKAP2L, TYMS, UHRF1, ZWINT, RAD51AP1, NCAPG2, PTTG1, MCM5,
ECT2, GINS1, MCM3, KIFC1, LRIG1, PIMREG, ESPL1, TROAP, MCM6, HMGB2, PLK4, FANCI, MCM4, CENPM, OIP5, RAD51, CKS2, CDT1, NEIL3, KNL1, E2F8, SKA1, SACK1D, SGO1, NCAPD2,
FEN1, GINS2, BRCA1, CCNF, EZH2, UBE2T, PRR11, CDC25C, HELLS, ARHGAP11A, DEPDC1B, PCLAF, CHEK1, STIL, IQGAP3, CLSPN, KPNA2, POLE2, BLM, SKA3, ATAD2, CKS1B, RAD54L, SPC24, CENPN,
FBXO5, H2AX, CDC25A, RRM1, ESCO2, STMN1, KNTC1, KIF22, RFC4, SMC4, PKMYT1, KIF18A, E2F1, FANCA, ERCC6L, KIF20B, POLK, SMC2, CKAP2, CHAF1A, CCNE2, TIMELESS, PRIM1, CENPI, CDCA7,
CHAF1B, CENPU, TMPO, PCNA, FANCD2, CENPK, E2F7, CIT, GMNN, CDC7, CENPW, PSRC1, SLC25A15, RFC3, TICRR, ZWILCH, TCF19, ORC6, INCENP, MRPL36, KNSTRN, RNASEH2A, E2F2, SGO2, DNMT1,
DBF4, DHFR, DSCC1, SPDL1, WDHD1, PARPBP, DIAPH3, CENPH, MND1, POLE, BARD1, BHLHE40, RFC5, CCNE1, HASPIN, RECQL4, DDIAS, CHEK2, DNA2, WDR76, UBE2S, TUBB2A, BRCA2, SAPCD2, H2AZ1,
SKP2, NASP, MYC, LMNB2, MTFR2, VRK1, FIGNL1, CDC25B, PIF1, POLA1, PHF19, CCND1, EGR1, PSAT1, SLC7A5, MTHFD2, MYBL1, POC1A, CDK2, CDKN2C, WDR62, POLA2, HMGA1, DDX39A, DUT,
FOS, HMGB3, CHTF18, POLD1, GINS3, MASTL, NCOA3, TRAIP, TUBA1B, TMEM97, EME1, MIS18BP1, SLC25A21, MIS18A, CXCL10, FOSL1, CTPS1, NDC1, TUBA1C, RMI2, TFDP1, PHGDH, GAS2L3, ATAD5, HOOK2,
FAM111B, CIP2A, RFC2, RBL1, NSD2, RANBP1, GPSM2, DSN1, LRP8, PARP1, NCAPD3, CDCA4, PXDN, CXXC1, USP1, DTYMK, POLR1B, TIPIN, WEE1, APOBEC3B, SOAT2, GINS4, DUSP6, XRCC2, ANP32E,
TUBB6, BORA, FANCG, FN1, FABP5P1, DDR2, RCC1, MCM8, UNG, THBS1, GGH, RAD54B, TNC, SUV39H1, MYB, GDF15, CSE1L, ID1, CENPL, TUBB4B, H1-5, TTF2, AUNIP

Transcription factor: FOXM1 (forkhead box M1)
